negative regulation of NF-kappaB transcription factor activity
Homo sapiens, Harmonizome dataset GO Biological Process Annotations 2023

Any process that stops, prevents, or reduces the frequency, rate or extent of the activity of the transcription factor NF-kappaB. (Gene Ontology, GO_0032088)

Link: http://amigo.geneontology.org/amigo/term/GO_0032088
Set type: biological process
Association: gene-biological process associations from curated gene annotations
Measurement: association by literature curation

Genes (82):
- RBCK1 (RANBP2-type and C3HC4-type zinc finger containing 1)
- RWDD3 (RWD domain containing 3)
- TRIM37 (tripartite motif containing 37)
- PARP10 (poly(ADP-ribose) polymerase family member 10)
- BRMS1 (BRMS1 transcriptional repressor and anoikis regulator)
- NLRP3 (NLR family pyrin domain containing 3)
- TAX1BP1 (Tax1 binding protein 1)
- TRAF3 (TNF receptor associated factor 3)
- TLR9 (toll like receptor 9)
- TMSB4X (thymosin beta 4 X-linked)
- TRIM40 (tripartite motif containing 40)
- CDKN2A (cyclin dependent kinase inhibitor 2A)
- ARRB1 (arrestin beta 1)
- LRRK2 (leucine rich repeat kinase 2)
- COMMD6 (COMM domain containing 6)
- PTGIS (prostaglandin I2 synthase)
- FAF1 (Fas associated factor 1)
- PYCARD (PYD and CARD domain containing)
- CDK5RAP3 (CDK5 regulatory subunit associated protein 3)
- ARRB2 (arrestin beta 2)
- FOXJ1 (forkhead box J1)
- CARD8 (caspase recruitment domain family member 8)
- PYDC2 (pyrin domain containing 2)
- CYP1B1 (cytochrome P450 family 1 subfamily B member 1)
- AIM2 (absent in melanoma 2)
- CCDC22 (CCC complex scaffolding subunit CCDC22)
- SIRT1 (sirtuin 1)
- IL10 (interleukin 10)
- G3BP2 (G3BP stress granule assembly factor 2)
- FOXP3 (forkhead box P3)
- CYLD (CYLD lysine 63 deubiquitinase)
- NFKBIL1 (NFKB inhibitor like 1)
- GFI1 (growth factor independent 1 transcriptional repressor)
- PKHD1 (PKHD1 ciliary IPT domain containing fibrocystin/polyductin)
- NFKBIA (NFKB inhibitor alpha)
- CHUK (component of inhibitor of nuclear factor kappa B kinase complex)
- NLRP2B (NLR family pyrin domain containing 2B)
- ERBIN (erbb2 interacting protein)
- BCL3 (BCL3 transcription coactivator)
- TCEAL7 (transcription elongation factor A like 7)
- LRRC14 (leucine rich repeat containing 14)
- ITCH (itchy E3 ubiquitin protein ligase)
- PPP2CB (protein phosphatase 2 catalytic subunit beta)
- UFL1 (UFM1 specific ligase 1)
- KLF4 (KLF transcription factor 4)
- DAB2IP (DAB2 interacting protein)
- ACOD1 (aconitate decarboxylase 1)
- USP7 (ubiquitin specific peptidase 7)
- MAP2K5 (mitogen-activated protein kinase kinase 5)
- NFKBIB (NFKB inhibitor beta)
- CACTIN (cactin, spliceosome C complex subunit)
- PYDC1 (pyrin domain containing 1)
- SETD6 (SET domain containing 6, protein lysine methyltransferase)
- PSMD10 (proteasome 26S subunit, non-ATPase 10)
- ZNF675 (zinc finger protein 675)
- COMMD1 (copper metabolism domain containing 1)
- PRMT2 (protein arginine methyltransferase 2)
- IRAK3 (interleukin 1 receptor associated kinase 3)
- ADORA3 (adenosine A3 receptor)
- CHP1 (calcineurin like EF-hand protein 1)
- ANXA4 (annexin A4)
- IRAK2 (interleukin 1 receptor associated kinase 2)
- DDIT3 (DNA damage inducible transcript 3)
- NLRC5 (NLR family CARD domain containing 5)
- SPI1 (Spi-1 proto-oncogene)
- CMKLR1 (chemerin chemokine-like receptor 1)
- COMMD7 (COMM domain containing 7)
- BMP7 (bone morphogenetic protein 7)
- CD200 (CD200 molecule)
- NLRC3 (NLR family CARD domain containing 3)
- MTURN (maturin, neural progenitor differentiation regulator homolog)
- OTULIN (OTU deubiquitinase with linear linkage specificity)
- TNFAIP3 (TNF alpha induced protein 3)
- IRAK1 (interleukin 1 receptor associated kinase 1)
- DAP (death associated protein)
- NLRP2 (NLR family pyrin domain containing 2)
- HAVCR2 (hepatitis A virus cellular receptor 2)
- TRIM21 (tripartite motif containing 21)
- ZC3H12A (zinc finger CCCH-type containing 12A)
- TMIGD3 (transmembrane and immunoglobulin domain containing 3)
- NWD1 (NACHT and WD repeat domain containing 1)
- NLRP12 (NLR family pyrin domain containing 12)
